Organism: Mus musculus
Source: CellMarker 2.0
Tissue: Arm
Condition: Leukemia

Marker genes (10):
- Areg (amphiregulin): experiment (PMID 35275990)
- Ctla4 (cytotoxic T-lymphocyte-associated protein 4): experiment (PMID 35275990)
- Foxp3 (forkhead box P3): experiment (PMID 35275990)
- Ikzf2 (IKAROS family zinc finger 2): experiment (PMID 35275990)
- Il10 (interleukin 10): experiment (PMID 35275990)
- Il2ra (interleukin 2 receptor, alpha chain): experiment (PMID 35275990)
- Klrg1 (killer cell lectin-like receptor subfamily G, member 1): experiment (PMID 35275990)
- Pdcd1 (programmed cell death 1): experiment (PMID 35275990)
- Penk (preproenkephalin): experiment (PMID 35275990)
- Tigit (T cell immunoreceptor with Ig and ITIM domains): experiment (PMID 35275990)

Cell type: Regulatory T(Treg) cell, Arm, Leukemia
Cell Ontology: CL:0000815
Papers: Combining nilotinib and PD-L1 blockade reverses CD6+ T-cell dysfunction and prevents relapse in acute B-cell leukemia. Blood 2022 (PMID 35275990)
